Disease: facial paralysis
Species: Rattus norvegicus
Database: Rat Genome Database disease ontology annotations
Description: Severe or complete loss of facial muscle motor function. This condition may result from central or peripheral lesions. Damage to CNS motor pathways from the cerebral cortex to the facial nuclei in the pons leads to facial weakness that generally spares the forehead muscles. FACIAL NERVE DISEASES generally results in generalized hemifacial weakness. NEUROMUSCULAR JUNCTION DISEASES and MUSCULAR DISEASES may also cause facial paralysis or paresis.
Identifier: DOID:13934
Synonyms: central facial paralyses; Central Facial Paralysis; facial palsies; Facial Palsy; Facial Paralyses, Peripheral; Facial Paresis
Parent terms: is a facial nerve disease; is a Paralysis
Child terms with annotated genes: congenital facial palsy with ptosis and velopharyngeal dysfunction (1); Bell's palsy (1); Hereditary Congenital Facial Paresis (1); Cayler Cardiofacial Syndrome (1)
Evidence codes: ISO sequence orthology

Genes annotated directly (13):
- Adss1 (adenylosuccinate synthase 1): ISO from ClinVar PMID:25741868
- Afg2b (AAA ATPase AFG2B): ISO from ClinVar PMID:25741868
- Atp13a2 (ATPase cation transporting 13A2): ISO from ClinVar PMID:25741868
- Chd7 (chromodomain helicase DNA binding protein 7): ISO from ClinVar PMID:16763960
- Grin2a (glutamate ionotropic receptor NMDA type subunit 2A): ISO from ClinVar PMID:25741868
- Itpr1 (inositol 1,4,5-trisphosphate receptor, type 1): ISO from ClinVar PMID:12824425
- Mmachc (metabolism of cobalamin associated C): ISO from ClinVar PMID:19370762
- Mmp9 (matrix metallopeptidase 9): ISO PMID:23817985
- Nono (non-POU domain containing, octamer-binding): ISO from ClinVar PMID:25741868
- Phip (PHIP subunit of CUL4-Ring ligase complex): ISO from ClinVar PMID:25741868
- Pomc (proopiomelanocortin): ISO from CTD PMID:4327920
- Sptbn4 (spectrin, beta, non-erythrocytic 4): ISO from ClinVar PMID:28540413
- Wdr45 (WD repeat domain 45): ISO from ClinVar PMID:23176820

Further genes annotated to more specific terms (4):
- Ppia (peptidylprolyl isomerase A)
- Tubb6 (tubulin, beta 6 class V)
- Hoxb1 (homeo box B1)
- Eya1 (EYA transcriptional coactivator and phosphatase 1)
